hsa-miR-200c-5p
Homo sapiens, DIANA-TarBase v9

Targets supported by HITS-CLIP (177):
EMC10, LUC7L3, RBM12, ENSG00000285953, CAMSAP2, ARPP19, XPO1, MARCHF6, ZNF703, TIMMDC1, P4HB, ZNF384, CEP350, ARFGEF2, NRAS, CIAO3, TBL1XR1, SCYL2, TTL, PPM1A, SRM, MBNL3, APC, CDIN1, ABCD3,
NCOA2, RAP2C, DYNLT3, EEIG1, TRPS1, NKRF, ZFR, SUB1, XRCC6, SMC1A, MED13L, PPP2CA, PMEPA1, PSMD14, TOMM70, UBR5, SLC2A1, FYTTD1, NDUFV1, DYRK2, MORC2, SYNCRIP, TANC1, ZSCAN25, TRPM7,
SETD3, REV3L, SYMPK, FAM219A, DDX20, DHX38, ASAP1, KMT2D, PRRC2B, EIF4G1, UBE3A, BAZ2A, EFTUD2, ZNF346, ABCF1, BROX, FBXO33, AP1S2, NSD1, NT5DC3, NCOA3, MYO1D, ZNF148, MYH10, SMG1,
TUBA1A, FAT1, NFIB, DARS1, DLC1, TRAF3, GSPT2, HAPSTR1, SNRPB, ITSN2, TPBG, USP32, NUP153, GON4L, TMEM184A, SYTL5, CCNL1, WEE1, ATP1A1, POMT2, ZNF587B, CNOT6L, DDX17, PIAS1, ONECUT2,
FANCA, KRIT1, SEC16A, CBFA2T3, SUOX, PDIA6, TAOK1, COX7C, XBP1, OBSCN, SGSH, ENSG00000268465, SNX14, TOGARAM1, DYNC1H1, YTHDF3, GAPDH, DDX5, DCTN1, AGO2, PURB, ZNF493, CHD7, MYCBP2, RRAGA,
TUT7, E2F7, PPP1R12B, PTBP3, FAM120A, C1orf21, XRN2, SMCR8, MTHFD2, HSD17B10, HNRNPR, RAPH1, UBC, SBNO1, H4C6, MAF1, RAI1, KCTD3, ADNP, SOCS5, RBMS1, RBFOX2, CSDE1, TRIM33, ARIH2,
SNRPD3, ATG2B, ANKIB1, PEMT, BCL9, SF3A1, MT-CO1, PCDH8, TLE1, DEDD, GLCCI1, ENSG00000289027, TMPO, MTNAP1, KMT2C, PCNP, MARVELD2, CYTH2, PNRC2, GGT1, GPR137C, MYO5A, TUBA1B, PCM1, RIOK3,
CEBPA, ENSG00000256500

Targets supported by PAR-CLIP (4):
- FMR1 (fragile X messenger ribonucleoprotein 1)
- RBM25 (RNA binding motif protein 25)
- SIX4 (SIX homeobox 4)
- STX16 (syntaxin 16)
